# PD229709

Organism: Homo sapiens
Source: Probes & Drugs

Targets (5):
- THRB (thyroid hormone receptor beta): biochemical pActivity 6.25
- AMPC: biochemical pActivity 4.8
- RORC (RAR related orphan receptor C): biochemical pActivity 5.05
- KDM4E (lysine demethylase 4E): biochemical pActivity 5.0
- MAPT (microtubule associated protein tau): biochemical pActivity 4.9
